ZNF805 (Homo sapiens): relations recorded in curated interaction databases

ZNF805 interacts with AGR2 (BioGRID) [PMID 30575818]; CLEC11A (BioGRID) [PMID 33961781]; CUL3 (BioGRID) [PMID 35563538]; TRIM28 (BioGRID) [PMID 33961781]; VIRMA (BioGRID) [PMID 29507755]; ZNF264 (IntAct/BioGRID) [PMID 28514442, 33961781]; ZRANB1 (BioGRID) [PMID 35944360].